# intestinal hypomagnesemia 1

Organism: Xenopus laevis
Source: Alliance of Genome Resources disease annotations
Evidence codes: IEA electronic annotation

A hypomagnesemia characterized by very low serum magnesium levels due to defects in intestinal absorption and kidney excretion and secondary hypocalcemia that has material basis in homozygous or compound heterozygous mutations in the TRPM6 gene on chromosome 9q21.

Associated genes (1):
- trpm6.L (transient receptor potential cation channel, subfamily M, member 6 L homeolog): implicated via orthology, IEA based on TRPM6 (Hsa)

Identifier: DOID:0060883
Synonyms: HOMG1; HSH; hypomagnesemia caused by selective magnesium malabsorption; hypomagnesemia intestinal type 1; hypomagnesemia with secondary hypocalcemia; hypomagnesemic tetany
Parent terms: is a primary hypomagnesemia; is a Hypocalcemia
